# lysosome localization

Organism: Xenopus tropicalis
Source: Gene Ontology annotations
Aspect: biological process
Evidence codes: IBA biological aspect of ancestor; IEA electronic annotation; ISS sequence or structural similarity

Any process in which a lysosome is transported to, and/or maintained in, a specific location.

Genes annotated directly (3):
- bloc1s2 (biogenesis of lysosomal organelles complex-1, subunit 2): acts upstream of or within, ISS | involved in, IBA
- kxd1 (KxDL motif containing 1): acts upstream of or within, ISS | involved in, IBA
- borcs5 (BLOC-1 related complex subunit 5): acts upstream of or within, IEA; ISS | involved in, IBA

Genes annotated directly: acts upstream of or within, ISS (6):
- def8 (differentially expressed in FDCP 8 homolog)
- map6 (microtubule associated protein 6)
- flcn (folliculin)
- ndel1 (nudE neurodevelopment protein 1 like 1)
- lamtor1 (late endosomal/lysosomal adaptor, MAPK and MTOR activator 1)
- bloc1s1 (biogenesis of lysosomal organelles complex 1 subunit 1)

Genes annotated directly: involved in, IBA (4):
- plekhm2 (pleckstrin homology and RUN domain containing M2)
- borcs6 (BLOC-1 related complex subunit 6)
- snapin (SNAP-associated protein)
- hps6 (HPS6, biogenesis of lysosomal organelles complex 2 subunit 3)

Identifier: GO:0032418
Synonyms: lysosome localisation
Parent terms: is a vacuolar localization
